S-layer
Homo sapiens, Enrichr library Jensen COMPARTMENTS

Set type: proteins located in a subcellular compartment
Resource: http://compartments.jensenlab.org/

Genes (119):
- SLC9C1 (solute carrier family 9 member C1)
- OCM (oncomodulin)
- CDH11 (cadherin 11)
- PHF12 (PHD finger protein 12)
- P4HTM (prolyl 4-hydroxylase, transmembrane)
- CD209 (CD209 molecule)
- VAPB (VAMP associated protein B and C)
- GNPDA1 (glucosamine-6-phosphate deaminase 1)
- NSUN2 (NOP2/Sun RNA methyltransferase 2)
- LNPEP (leucyl and cystinyl aminopeptidase)
- MGAM (maltase-glucoamylase)
- ACSS2 (acyl-CoA synthetase short chain family member 2)
- FLNC (filamin C)
- TGDS (TDP-glucose 4,6-dehydratase)
- ICAM3 (intercellular adhesion molecule 3)
- IFNA2 (interferon alpha 2)
- C3 (complement C3)
- DDX21 (DExD-box helicase 21)
- APCDD1 (APC down-regulated 1)
- NT5C1A (5'-nucleotidase, cytosolic IA)
- ACADS (acyl-CoA dehydrogenase short chain)
- KCNH1 (potassium voltage-gated channel subfamily H member 1)
- CHGB (chromogranin B)
- CLPP (caseinolytic mitochondrial matrix peptidase proteolytic subunit)
- C1S (complement C1s)
- ZMYM2 (zinc finger MYM-type containing 2)
- XCL1 (X-C motif chemokine ligand 1)
- GUSB (glucuronidase beta)
- OCM2 (oncomodulin 2)
- PLCL1 (phospholipase C like 1 (inactive))
- DNAJC15 (DnaJ heat shock protein family (Hsp40) member C15)
- TCEA1 (transcription elongation factor A1)
- ALLC (allantoicase)
- HCFC1 (host cell factor C1)
- JMJD6 (jumonji domain containing 6, arginine demethylase and lysine hydroxylase)
- ETFB (electron transfer flavoprotein subunit beta)
- MAN2B1 (mannosidase alpha class 2B member 1)
- CMPK2 (cytidine/uridine monophosphate kinase 2)
- CALCOCO2 (calcium binding and coiled-coil domain 2)
- SYTL3 (synaptotagmin like 3)
- RAD51 (RAD51 recombinase)
- GZMB (granzyme B)
- TNF (tumor necrosis factor)
- STIP1 (stress induced phosphoprotein 1)
- MTX3 (metaxin 3)
- SAA4 (serum amyloid A4, constitutive)
- MAN2C1 (mannosidase alpha class 2C member 1)
- STOM (stomatin)
- SIGLEC12 (sialic acid binding Ig like lectin 12)
- SGTA (small glutamine rich tetratricopeptide repeat co-chaperone alpha)
- SKIC3 (SKI3 subunit of superkiller complex)
- TFF1 (trefoil factor 1)
- AP1S2 (adaptor related protein complex 1 subunit sigma 2)
- ERICD (E2F1-regulated inhibitor of cell death)
- HMGA2 (high mobility group AT-hook 2)
- HADH (hydroxyacyl-CoA dehydrogenase)
- LRG1 (leucine rich alpha-2-glycoprotein 1)
- ISG15 (ISG15 ubiquitin like modifier)
- RSL1D1 (ribosomal L1 domain containing 1)
- SCRN3 (secernin 3)
- EEF1A1 (eukaryotic translation elongation factor 1 alpha 1)
- LBP (lipopolysaccharide binding protein)
- PSPC1 (paraspeckle component 1)
- CFAP97 (cilia and flagella associated protein 97)
- PSMC5 (proteasome 26S subunit, ATPase 5)
- ASZ1 (ankyrin repeat, SAM and basic leucine zipper domain containing 1)
- SEC11A (SEC11 homolog A, signal peptidase complex subunit)
- KDM5B (lysine demethylase 5B)
- CLEC4M (C-type lectin domain family 4 member M)
- GALP (galanin like peptide)
- MUC1 (mucin 1, cell surface associated)
- USP45 (ubiquitin specific peptidase 45)
- CDCA4 (cell division cycle associated 4)
- GRN (granulin precursor)
- KLHDC2 (kelch domain containing 2)
- MTX1 (metaxin 1)
- INHA (inhibin subunit alpha)
- HTRA1 (HtrA serine peptidase 1)
- CCR6 (C-C motif chemokine receptor 6)
- HAPLN1 (hyaluronan and proteoglycan link protein 1)
- KRT24 (keratin 24)
- DAZAP2 (DAZ associated protein 2)
- CLTA (clathrin light chain A)
- ARAF (A-Raf proto-oncogene, serine/threonine kinase)
- LYZ (lysozyme)
- PRDX1 (peroxiredoxin 1)
- ANTXR2 (ANTXR cell adhesion molecule 2)
- CXCL1 (C-X-C motif chemokine ligand 1)
- MYBL1 (MYB proto-oncogene like 1)
- UPRT (uracil phosphoribosyltransferase homolog)
- XK (X-linked Kx blood group antigen, Kell and VPS13A binding protein)
- CCL7 (C-C motif chemokine ligand 7)
- SUGP1 (SURP and G-patch domain containing 1)
- THRB (thyroid hormone receptor beta)
- AGL (amylo-alpha-1,6-glucosidase and 4-alpha-glucanotransferase)
- RBSN (rabenosyn, RAB effector)
- HSPD1 (heat shock protein family D (Hsp60) member 1)
- ARX (aristaless related homeobox)
- SKAP2 (src kinase associated phosphoprotein 2)
- PES1 (pescadillo ribosomal biogenesis factor 1)
- PPARGC1B (PPARG coactivator 1 beta)
- ACRV1 (acrosomal vesicle protein 1)
- BIK (BCL2 interacting killer)
- GTPBP1 (GTP binding protein 1)
- TLR2 (toll like receptor 2)
- NDUFA2 (NADH:ubiquinone oxidoreductase subunit A2)
- ANTXR1 (ANTXR cell adhesion molecule 1)
- PI3 (peptidase inhibitor 3)
- MANBA (mannosidase beta)
- TWIST1 (twist family bHLH transcription factor 1)
- RIT1 (Ras like without CAAX 1)
- PDZK1IP1 (PDZK1 interacting protein 1)
- CREM (cAMP responsive element modulator)
- IL10 (interleukin 10)
- SDHA (succinate dehydrogenase complex flavoprotein subunit A)
- F2 (coagulation factor II, thrombin)
- CHRM2 (cholinergic receptor muscarinic 2)
- MTX2 (metaxin 2)
- CHIA (chitinase acidic)
